Phenotype: decreased interleukin-6 secretion
Species: Mus musculus
Database: Mouse Genome Informatics, Mammalian Phenotype annotations of single-gene genotypes
Description: reduction in the production or release of a cytokine that stimulates the growth and differentiation of B-cells and is also a growth factor for hybridomas and plasmacytomas, and is produced by many different cells including T-cells, monocytes and fibroblasts
Identifier: MP:0008706
Synonyms: decreased B cell stimulatory factor-2 secretion; decreased B-cell differentiation factor secretion; decreased B-cell differentiation factor-2 secretion; decreased B-cell stimulatory factor 2 secretion; decreased B-cell stimulatory factor-2 secretion; decreased BSF-2 secretion
Parent terms: is a abnormal interleukin-6 secretion

Genes whose perturbation gives this phenotype (95):
- Il1r1 (interleukin 1 receptor, type I): Il1r1<tm1Roml>/Il1r1<tm1Roml> PMID:9278338; Il1r1<tm1Imx>/Il1r1<tm1Imx> PMID:11994477
- Unc93b1 (unc-93 homolog B1, TLR signaling regulator): Unc93b1<3d>/Unc93b1<3d> PMID:20457904
- Tnfaip3 (tumor necrosis factor, alpha-induced protein 3): Tnfaip3<tm3.1Ama>/Tnfaip3<tm3.1Ama> PMID:23602765; Tnfaip3<tm4.1Ama>/Tnfaip3<tm4.1Ama> PMID:23602765
- AW112010 (expressed sequence AW112010): AW112010<em2Flv>/AW112010<em2Flv> PMID:30542152
- Traf3ip2 (TRAF3 interacting protein 2): Traf3ip2<tm1Sbn>/Traf3ip2<tm1Sbn> PMID:19155511
- Nod1 (nucleotide-binding oligomerization domain containing 1): Nod1<tm1Inoh>/Nod1<tm1Inoh> PMID:18261938
- Klhdc10 (kelch domain containing 10): Klhdc10<tm1Hijo>/Klhdc10<tm1Hijo> PMID:27631783
- Abhd16a (abhydrolase domain containing 16A): Abhd16a<tm1a(EUCOMM)Wtsi>/Abhd16a<tm1a(EUCOMM)Wtsi> PMID:25580854
- Ikbkb (inhibitor of kappaB kinase beta): Ikbkb<tm1.1Cgn>/Ikbkb<tm1.1Cgn> PMID:12235208; Ikbkb<tm2.1Cgn>/Ikbkb<tm2.1Cgn> PMID:12235208
- Ndrg2 (N-myc downstream regulated gene 2): Ndrg2<tm1.1Hori>/Ndrg2<tm1.1Hori> PMID:24697507
- Selenok (selenoprotein K): Selenok<tm1.2Itl>/Selenok<tm1.2Itl> PMID:21220695
- Gadd45b (growth arrest and DNA-damage-inducible 45 beta): Gadd45b<tm1Flv>/Gadd45b<tm1Flv> PMID:14691480
- Traf6 (TNF receptor-associated factor 6): Traf6<tm1Ywc>/Traf6<tm1Ywc> PMID:14499111
- Nfkbiz (nuclear factor of kappa light polypeptide gene enhancer in B cells inhibitor, zeta): Nfkbiz<tm1Aki>/Nfkbiz<tm1Aki> PMID:15241416
- Cnpy3 (canopy FGF signaling regulator 3): Cnpy3<tm1Kmiy>/Cnpy3<tm1Kmiy> PMID:17998391
- Myd88 (myeloid differentiation primary response gene 88): Myd88<tm1Aki>/Myd88<tm1Aki> PMID:16461338; Myd88<tm1Aki>/Myd88<tm1Aki> PMID:20855887; Myd88<tm1Aki>/Myd88<tm1Aki> PMID:17525287; 2 more
- Tlr5 (toll-like receptor 5): Tlr5<tm1Aki>/Tlr5<tm1Aki> PMID:16829963
- Il17rb (interleukin 17 receptor B): Il17rb<tm1Lex>/Il17rb<tm1Lex> PMID:20231694
- Cxcl5 (C-X-C motif chemokine ligand 5): Cxcl5<tm1.1Mkch>/Cxcl5<tm1.1Mkch> PMID:24509076
- Ifi204 (interferon activated gene 204): Ifi204<tm1.1Cjul>/Ifi204<tm1.1Cjul> PMID:29472103
- Tnfrsf14 (tumor necrosis factor receptor superfamily, member 14 (herpesvirus entry mediator)): Tnfrsf14<tm1Csj>/Tnfrsf14<tm1Csj> PMID:21347711
- Ifnar1 (interferon (alpha and beta) receptor 1): Ifnar1<tm1Agt>/Ifnar1<tm1Agt> PMID:24014876
- Irak2 (interleukin-1 receptor-associated kinase 2): Irak2<tm1Jth>/Irak2<tm1Jth> PMID:19224918
- Smad3 (SMAD family member 3): Smad3<tm1Par>/Smad3<tm1Par> PMID:21525133
- Ifit2 (interferon-induced protein with tetratricopeptide repeats 2): Ifit2<tm1.1Ebsb>/Ifit2<tm1.1Ebsb> PMID:24014876
- Card9 (caspase recruitment domain family, member 9): Card9<tm1Tks>/Card9<tm1Tks> PMID:20493731
- Cd6 (CD6 antigen): Cd6<tm1Linf>/Cd6<tm1Linf> PMID:27909060
- Siglec1 (sialic acid binding Ig-like lectin 1, sialoadhesin): Siglec1<tm1Croc>/Siglec1<tm1Croc> PMID:22851711
- Coro1a (coronin, actin binding protein 1A): Coro1a<tm1Achn>/Coro1a<tm1Achn> PMID:21844203
- Tlr4 (toll-like receptor 4): Tlr4<tm1Aki>/Tlr4<tm1Aki> PMID:10549626; Tlr4<lps-del>/Tlr4<lps-del> PMID:17525287
- Irak4 (interleukin-1 receptor-associated kinase 4): Irak4<tm1Yeh>/Irak4<tm1Yeh> PMID:11923871; Irak4<tm1Aki>/Irak4<tm1Aki> PMID:17485511; Irak4<tm2Aki>/Irak4<tm2Aki> PMID:17485511; 1 more
- Ccr2 (C-C motif chemokine receptor 2): Ccr2<tm1Ifc>/Ccr2<tm1Ifc> PMID:11015448
- Ifih1 (interferon induced with helicase C domain 1): Ifih1<tm1.1Cln>/Ifih1<tm1.1Cln> PMID:16714379
- Nfkb1 (nuclear factor of kappa light polypeptide gene enhancer in B cells 1, p105): Nfkb1<tm1Bal>/Nfkb1<tm1Bal> PMID:7834752
- Slc15a4 (solute carrier family 15, member 4): Slc15a4<m1Btlr>/Slc15a4<m1Btlr> PMID:21045126; Slc15a4<tm1Tkyo>/Slc15a4<tm1Tkyo> PMID:21277849
- Tollip (toll interacting protein): Tollip<tm1Kbns>/Tollip<tm1Kbns> PMID:16428431
- Il33 (interleukin 33): Il33<tm1Snak>/Il33<tm1Snak> PMID:20937871
- Mex3c (mex3 RNA binding family member C): Mex3c<tm1Aki>/Mex3c<tm1Aki> PMID:24706898
- Ikbkg (inhibitor of kappaB kinase gamma): Ikbkg<tm1Dwb>/Ikbkg<tm1Dwb> PMID:18490708; Ikbkg<tm1Mpa>/Y PMID:10911992
- Cd14 (CD14 antigen): Cd14<tm1Frm>/Cd14<tm1Frm> PMID:11035061; Cd14<tm1Frm>/Cd14<+> PMID:11035061; Cd14<tm1Smg>/Cd14<tm1Smg> PMID:8612135
- Azi2 (5-azacytidine induced gene 2): Azi2<tm1Aki>/Azi2<tm1Aki> PMID:23610142
- Peli1 (pellino 1): Peli1<tm1.1Arte>/Peli1<tm1.1Arte> PMID:22902624
- Tradd (TNFRSF1A-associated via death domain): Tradd<tm1.1Mak>/Tradd<tm1.1Mak> PMID:18719121
- Cul5 (cullin 5): Cul5<tm1.1(KOMP)Vlcg>/Cul5<+> PMID:28522566
- Ly96 (lymphocyte antigen 96): Ly96<tm1Kmiy>/Ly96<tm1Kmiy> PMID:12055629
- Trim8 (tripartite motif-containing 8): Trim8<tm1Hbsh>/Trim8<tm1Hbsh> PMID:28747347
- Stim1 (stromal interaction molecule 1): Stim1<tm1.1Kuro>/Stim1<tm1.1Kuro> PMID:18059272
- Mavs (mitochondrial antiviral signaling protein): Mavs<tm1Aki>/Mavs<tm1Aki> PMID:16785313
- Il19 (interleukin 19): Il19<tm2Vlcg>/Il19<tm2Vlcg> PMID:25794104
- Clic4 (chloride intracellular channel 4): Clic4<tm1.1Aidi>/Clic4<tm1.1Aidi> PMID:21469130
- Sh2d3c (SH2 domain containing 3C): Sh2d3c<tm1Lex>/Sh2d3c<tm1Lex> PMID:20505138
- N4bp1 (NEDD4 binding protein 1): N4bp1<em1Vmd>/N4bp1<em1Vmd> PMID:32971525
- Lgmn (legumain): Lgmn<tm1Cptr>/Lgmn<tm1Cptr> PMID:19879164
- Tnfsf11 (tumor necrosis factor (ligand) superfamily, member 11): Tnfsf11<tm1Pngr>/Tnfsf11<tm1Pngr> PMID:9950424
- Retnla (resistin like alpha): Retnla<tm1Mer>/Retnla<tm1Mer> PMID:19084112
- Nlrc5 (NLR family, CARD domain containing 5): Nlrc5<tm1Itl>/Nlrc5<tm1Itl> PMID:22645137
- Ripk2 (receptor (TNFRSF)-interacting serine-threonine kinase 2): Ripk2<tm1Flv>/Ripk2<tm1Flv> PMID:11894098; Ripk2<tm1Flv>/Ripk2<tm1Flv> PMID:18261938
- F3 (coagulation factor III, tissue factor): F3<tm1Gjb>/F3<+> PMID:15613025
- Mtdh (metadherin): Mtdh<tm1.2Dsar>/Mtdh<tm1.2Dsar> PMID:25193383
- Dgkz (diacylglycerol kinase zeta): Dgkz<tm1Gak>/Dgkz<tm1Gak> PMID:31801815
- Pla2g2d (phospholipase A2, group IID): Pla2g2d<tm1.1Mhg>/Pla2g2d<tm1.1Mhg> PMID:23690440
- Ccr5 (C-C motif chemokine receptor 5): Ccr5<tm1Brv>/Ccr5<tm1Brv> PMID:9558111
- Cd36 (CD36 molecule): Cd36<tm1Frm>/Cd36<tm1Frm> PMID:16061696
- Tlr2 (toll-like receptor 2): Tlr2<tm1Aki>/Tlr2<tm1Aki> PMID:10549626; Tlr2<tm1Kir>/Tlr2<tm1Kir> PMID:11751980; Tlr2<tm1Aki>/Tlr2<tm1Aki> PMID:16461338; 3 more
- Fcer1g (Fc receptor, IgE, high affinity I, gamma polypeptide): Fcer1g<tm1Rav>/Fcer1g<tm1Rav> PMID:20493731
- Fcmr (Fc fragment of IgM receptor): Fcmr<tm1Mak>/Fcmr<tm1Mak> PMID:23359703
- Clec4e (C-type lectin domain family 4, member e): Clec4e<tm1Tks>/Clec4e<tm1Tks> PMID:19171887
- Tnfrsf1a (tumor necrosis factor receptor superfamily, member 1a): Tnfrsf1a<tm1Blt>/Tnfrsf1a<tm1Blt> PMID:8395024; Tnfrsf1a<tm2.1Rsie>/Tnfrsf1a<+> PMID:20457915; Tnfrsf1a<tm2.1Rsie>/Tnfrsf1a<tm2.1Rsie> PMID:20457915; 2 more
- Il1rap (interleukin 1 receptor accessory protein): Il1rap<tm1Roml>/Il1rap<tm1Roml> PMID:9820540
- Tlr1 (toll-like receptor 1): Tlr1<tm1Aki>/Tlr1<tm1Aki> PMID:12077222
- Pbk (PDZ binding kinase): Pbk<tm1Zgdo>/Pbk<tm1Zgdo> PMID:21715333
- Ticam2 (TIR domain containing adaptor molecule 2): Ticam2<tm1Aki>/Ticam2<tm1Aki> PMID:14556004
- Tlr6 (toll-like receptor 6): Tlr6<tm1Aki>/Tlr6<tm1Aki> PMID:11431423
- Irf5 (interferon regulatory factor 5): Irf5<tm1Ttg>/Irf5<tm1Ttg> PMID:22431588
- Sqstm1 (sequestosome 1): Sqstm1<tm1Jmos>/Sqstm1<tm1Jmos> PMID:14960283
- Apoe (apolipoprotein E): Apoe<tm2(APOE*3)Mae>/Apoe<tm2(APOE*3)Mae> PMID:14507923
- Slc29a2 (solute carrier family 29 (nucleoside transporters), member 2): Slc29a2<Gt(OST207791)Lex>/Slc29a2<Gt(OST207791)Lex> PMID:23603835
- Sgms1 (sphingomyelin synthase 1): Sgms1<tm1Jia>/Sgms1<tm1Jia> PMID:22580896
- Dhx58 (DExH-box helicase 58): Dhx58<tm1Aki>/Dhx58<tm1Aki> PMID:20080593; Dhx58<tm2.1Aki>/Dhx58<tm2.1Aki> PMID:20080593
- Cd200r1 (CD200 receptor 1): Cd200r1<tm1Eakj>/Cd200r1<tm1Eakj> PMID:23082204
- Mir155 (microRNA 155): Mir155<tm1.1Rsky>/Mir155<tm1.1Rsky> PMID:26163372
- Nampt (nicotinamide phosphoribosyltransferase): Nampt<Gt(RRR084)Byg>/Nampt<+> PMID:18658108
- Slfn8 (schlafen 8): Slfn8<tm1Aki>/Slfn8<tm1Aki> PMID:29528433
- Pim2 (Pim2, proto-oncogene, serine/threonine kinase): Pim2<tm1.1Lex>/Pim2<tm1.1Lex> PMID:20465571
- Ticam1 (TIR domain containing adaptor molecule 1): Ticam1<Lps2>/Ticam1<Lps2> PMID:20855887
- Fastk (Fas-activated serine/threonine kinase): Fastk<tm1.1Andp>/Fastk<tm1.1Andp> PMID:20363972
- Map3k8 (mitogen-activated protein kinase kinase kinase 8): Map3k8<M1Btlr>/Map3k8<M1Btlr>
- Nod2 (nucleotide-binding oligomerization domain containing 2): Nod2<tm1Flv>/Nod2<tm1Flv> PMID:18261938
- Zc3h7ait: Zc3h7ait<em1Caox>/Zc3h7ait<em1Caox> PMID:31036902
- Vdr (vitamin D (1,25-dihydroxyvitamin D3) receptor): Vdr<tm1Ska>/Vdr<tm1Ska> PMID:17959935
- Ido2 (indoleamine 2,3-dioxygenase 2): Ido2<tm1.2Gcp>/Ido2<tm1.2Gcp> PMID:24402311
- Cc2d1a (coiled-coil and C2 domain containing 1A): Cc2d1a<tm1a(KOMP)Wtsi>/Cc2d1a<tm1a(KOMP)Wtsi> PMID:22833682
- Tirap (toll-interleukin 1 receptor (TIR) domain-containing adaptor protein): Tirap<tm1Aki>/Tirap<tm1Aki> PMID:16461338
- Tril (TLR4 interactor with leucine-rich repeats): Tril<tm1.1Kaf>/Tril<tm1.1Kaf> PMID:25015823
- Clec4n (C-type lectin domain family 4, member n): Clec4n<tm1Yiw>/Clec4n<tm1Yiw> PMID:20493731
